Organism: Homo sapiens
Source: TargetScanHuman 8.0
Method: default predictions from seed matches in 3' UTRs; a lower score predicts stronger repression

Cumulative weighted context++ score -0.4 or lower (13):
- FOXM1 (forkhead box M1)
- HAND2 (heart and neural crest derivatives expressed 2)
- HSD11B1 (hydroxysteroid 11-beta dehydrogenase 1)
- KRTAP4-9 (keratin associated protein 4-9)
- ORAI1 (ORAI calcium release-activated calcium modulator 1)
- PDPN (podoplanin)
- PLEKHA3 (pleckstrin homology domain containing A3)
- RFTN2 (raftlin family member 2)
- RP11-204N11.1
- TMCC2 (transmembrane and coiled-coil domain family 2)
- TMED7 (transmembrane p24 trafficking protein 7)
- TP53INP2 (tumor protein p53 inducible nuclear protein 2)
- ZNF174 (zinc finger protein 174)

Score from -0.4 to -0.2 (26):
- CCN5 (cellular communication network factor 5)
- CDC40 (cell division cycle 40)
- COL6A3 (collagen type VI alpha 3 chain)
- DHTKD1 (dehydrogenase E1 and transketolase domain containing 1)
- EID1 (EP300 interacting inhibitor of differentiation 1)
- ELF1 (E74 like ETS transcription factor 1)
- FAM167A (family with sequence similarity 167 member A)
- FKBP5 (FKBP prolyl isomerase 5)
- FXR2 (FMR1 autosomal homolog 2)
- HNRNPC (heterogeneous nuclear ribonucleoprotein C)
- HOXB8 (homeobox B8)
- ISX (intestine specific homeobox)
- KLHL18 (kelch like family member 18)
- KLHL24 (kelch like family member 24)
- KRAS (KRas proto-oncogene, GTPase)
- LIAS (lipoic acid synthetase)
- LPCAT2 (lysophosphatidylcholine acyltransferase 2)
- MAT1A (methionine adenosyltransferase 1A)
- MCAM (melanoma cell adhesion molecule)
- PALM2AKAP2 (PALM2 and AKAP2 fusion)
- SHISA9 (shisa family member 9)
- SLCO3A1 (solute carrier organic anion transporter family member 3A1)
- SORBS3 (sorbin and SH3 domain containing 3)
- TPST2 (tyrosylprotein sulfotransferase 2)
- VPS41 (VPS41 subunit of HOPS complex)
- YLPM1 (YLP motif containing 1)

Score weaker than -0.2, or not scored (92):
- RNF152 (ring finger protein 152)
- TENT2 (terminal nucleotidyltransferase 2)
- WWC1 (WW and C2 domain containing 1)
- FSD1L (fibronectin type III and SPRY domain containing 1 like)
- FOXP4 (forkhead box P4)
- ZBTB20 (zinc finger and BTB domain containing 20)
- KIAA0930 (KIAA0930)
- ZNF280C (zinc finger protein 280C)
- TWF2 (twinfilin actin binding protein 2)
- DTWD2 (DTW motif tRNA-uridine aminocarboxypropyltransferase 2)
- POLH (DNA polymerase eta)
- CBL (Cbl proto-oncogene)
- WTIP (WT1 interacting protein)
- ZNF827 (zinc finger protein 827)
- SAP30L (SAP30 like)
- PRMT6 (protein arginine methyltransferase 6)
- ARHGAP19 (Rho GTPase activating protein 19)
- KAT7 (lysine acetyltransferase 7)
- VLDLR (very low density lipoprotein receptor)
- SCN3A (sodium voltage-gated channel alpha subunit 3)
- ANKFY1 (ankyrin repeat and FYVE domain containing 1)
- WDR7 (WD repeat domain 7)
- CDKN1B (cyclin dependent kinase inhibitor 1B)
- NMNAT2 (nicotinamide nucleotide adenylyltransferase 2)
- TCEANC2 (transcription elongation factor A N-terminal and central domain containing 2)
- FRMD3 (FERM domain containing 3)
- KDM5C (lysine demethylase 5C)
- AAK1 (AP2 associated kinase 1)
- UBN2 (ubinuclein 2)
- DCAF12 (DDB1 and CUL4 associated factor 12)
- RP11-10A14.4
- SRPX2 (sushi repeat containing protein X-linked 2)
- FAM204A (family with sequence similarity 204 member A)
- PLPP3 (phospholipid phosphatase 3)
- CAPN7 (calpain 7)
- IL1RAPL1 (interleukin 1 receptor accessory protein like 1)
- COX20 (cytochrome c oxidase assembly factor COX20)
- PRDM4 (PR/SET domain 4)
- ELOA (elongin A)
- OTOF (otoferlin)
- USP46 (ubiquitin specific peptidase 46)
- NR4A3 (nuclear receptor subfamily 4 group A member 3)
- DNMT3A (DNA methyltransferase 3 alpha)
- CYP46A1 (cytochrome P450 family 46 subfamily A member 1)
- SKIL (SKI like proto-oncogene)
- EIF1AX (eukaryotic translation initiation factor 1A X-linked)
- MTHFD1L (methylenetetrahydrofolate dehydrogenase (NADP+ dependent) 1 like)
- ATP2B1 (ATPase plasma membrane Ca2+ transporting 1)
- BAZ2B (bromodomain adjacent to zinc finger domain 2B)
- NCOR1 (nuclear receptor corepressor 1)
- RALBP1 (ralA binding protein 1)
- ZC3H6 (zinc finger CCCH-type containing 6)
- PBRM1 (polybromo 1)
- NEBL (nebulette)
- RELCH (RAB11 binding and LisH domain, coiled-coil and HEAT repeat containing)
- ATXN1L (ataxin 1 like)
- SHB (SH2 domain containing adaptor protein B)
- SESN3 (sestrin 3)
- CSNK1G3 (casein kinase 1 gamma 3)
- CBFA2T3 (CBFA2/RUNX1 partner transcriptional co-repressor 3)
- TSPAN6 (tetraspanin 6)
- XKRX (XK related X-linked)
- ADAMTSL1 (ADAMTS like 1)
- METTL22 (methyltransferase 22, Kin17 lysine)
- DPY19L3 (dpy-19 like C-mannosyltransferase 3)
- IGF2BP2 (insulin like growth factor 2 mRNA binding protein 2)
- BEND6 (BEN domain containing 6)
- SNX30 (sorting nexin family member 30)
- PFKM (phosphofructokinase, muscle)
- PROSER2 (proline and serine rich 2)
- ORC2 (origin recognition complex subunit 2)
- SHISA6 (shisa family member 6)
- YPEL2 (yippee like 2)
- AOX1 (aldehyde oxidase 1)
- CLTC (clathrin heavy chain)
- TMPRSS11BNL (TMPRSS11B N-terminal like (pseudogene))
- SYNCRIP (synaptotagmin binding cytoplasmic RNA interacting protein)
- MTDH (metadherin)
- PLEKHG3 (pleckstrin homology and RhoGEF domain containing G3)
- BAMBI (BMP and activin membrane bound inhibitor)
- PDHB (pyruvate dehydrogenase E1 subunit beta)
- SIGLEC5 (sialic acid binding Ig like lectin 5)
- SYT7 (synaptotagmin 7)
- CD248 (CD248 molecule)
- NRK (Nik related kinase)
- PLCE1 (phospholipase C epsilon 1)
- DCX (doublecortin)
- SBNO1 (strawberry notch homolog 1)
- SLC38A9 (solute carrier family 38 member 9)
- CNP (2',3'-cyclic nucleotide 3' phosphodiesterase)
- KATNBL1 (katanin regulatory subunit B1 like 1)
- KIF6 (kinesin family member 6)

microRNA family: miR-877-5p (seed UAGAGGA)
Members: hsa-miR-877-5p GUAGAGGAGAUGGCGCAGGG
